glycine biosynthetic process, by transamination of glyoxylate (GO:0019265)
Homo sapiens, miEAA, GO Annotations indirect mature

microRNAs (61):
hsa-miR-485-5p, hsa-miR-4722-5p, hsa-miR-6779-5p, hsa-miR-6511a-5p, hsa-miR-5186, hsa-miR-6788-5p, hsa-miR-1288-5p, hsa-miR-3926, hsa-miR-3606-5p, hsa-miR-4433a-3p, hsa-miR-450a-1-3p, hsa-miR-606, hsa-miR-4514, hsa-miR-4728-5p, hsa-miR-1273h-5p, hsa-miR-30c-2-3p, hsa-miR-665, hsa-miR-30c-1-3p, hsa-miR-6893-5p, hsa-miR-4649-3p, hsa-miR-149-3p, hsa-miR-4478, hsa-miR-887-5p, hsa-miR-6799-5p, hsa-miR-1321,
hsa-miR-940, hsa-miR-6089, hsa-miR-3929, hsa-miR-7106-5p, hsa-miR-6864-3p, hsa-miR-3689b-3p, hsa-miR-3913-5p, hsa-miR-4756-5p, hsa-miR-6760-5p, hsa-miR-1827, hsa-miR-6808-5p, hsa-miR-6513-5p, hsa-miR-6883-5p, hsa-miR-6771-3p, hsa-miR-4739, hsa-miR-3122, hsa-miR-7160-5p, hsa-miR-335-5p, hsa-miR-3672, hsa-miR-30b-3p, hsa-miR-548s, hsa-miR-6780a-5p, hsa-miR-6849-3p, hsa-miR-3689a-3p, hsa-miR-6884-5p,
hsa-miR-1910-3p, hsa-miR-4692, hsa-miR-6888-5p, hsa-miR-3162-5p, hsa-miR-3190-5p, hsa-miR-4768-3p, hsa-miR-769-5p, hsa-miR-4786-5p, hsa-miR-3689c, hsa-miR-6785-5p, hsa-miR-6735-3p
